Organism: Homo sapiens
Source: Gene Ontology annotations
Aspect: biological process
Evidence codes: IEA electronic annotation; ISS sequence or structural similarity

Genes annotated directly (1):
- PHOX2B (paired like homeobox 2B): involved in, ISS; IEA

Further genes annotated to more specific terms (12):
ACKR3 EGR2 GDNF NRP1 NRP2 PHOX2A PLXNA3 PLXNA4 SEMA3A SEMA3F TBX1 TFAP2A

GO term: parasympathetic nervous system development
The process whose specific outcome is the progression of the parasympathetic nervous system over time, from its formation to the mature structure. The parasympathetic nervous system is one of the two divisions of the vertebrate autonomic nervous system. Parasympathetic nerves emerge cranially as pre ganglionic fibers from oculomotor, facial, glossopharyngeal and vagus and from the sacral region of the spinal cord. Most neurons are cholinergic and responses are mediated by muscarinic receptors. The parasympathetic system innervates, for example: salivary glands, thoracic and abdominal viscera, bladder and genitalia.
Identifier: GO:0048486
Parent terms: is a system development; is a animal gross anatomical part developmental process; part of autonomic nervous system development
Child terms with annotated genes: preganglionic parasympathetic fiber development (11); postganglionic parasympathetic fiber development (1)
